Set: GRM4
Species: Homo sapiens
Database: Harmonizome dataset Pathway Commons Protein-Protein Interactions
Description: glutamate receptor, metabotropic 4. L-glutamate is the major excitatory neurotransmitter in the central nervous system and activates both ionotropic and metabotropic glutamate receptors. Glutamatergic neurotransmission is involved in most aspects of normal brain function and can be perturbed in many neuropathologic conditions. The metabotropic glutamate receptors are a family of G protein-coupled receptors, that have been divided into 3 groups on the basis of sequence homology, putative signal transduction mechanisms, and pharmacologic properties. Group I includes GRM1 and GRM5 and these receptors have been shown to activate phospholipase C. Group II includes GRM2 and GRM3 while Group III includes GRM4, GRM6, GRM7 and GRM8. Group II and III receptors are linked to the inhibition of the cyclic AMP cascade but differ in their agonist selectivities. Several transcript variants encoding different isoforms have been found for this gene. [provided by RefSeq, Feb 2012] (NCBI Entrez Gene Database, 2914)
Link: http://www.ncbi.nlm.nih.gov/gene/2914
Set type: interacting protein
Association: protein-protein associations from low-throughput or high-throughput protein-protein interaction data
Measurement: association by data aggregation

Genes (11):
CALM1, FLNA, GNA15, GNAQ, GRK1, GRK2, GRK3, GRK4, GRK5, GRK6, GRK7
